Orthohantavirus nigrorivense: curated Gene Ontology annotations
Source: UniProt-GOA
Evidence codes: EXP inferred from experiment; ISS sequence or structural similarity

host cell Golgi membrane (cellular component, GO:0044178)
- GP (Envelopment polyprotein): located in, ISS

host cell endoplasmic reticulum membrane (cellular component, GO:0044167)
- GP: located in, ISS

host cell mitochondrion (cellular component, GO:0033650)
- GP: located in, ISS

host cell surface (cellular component, GO:0044228)
- GP: located in, EXP PMID:8995636

virion membrane (cellular component, GO:0055036)
- GP: located in, ISS
